positive regulation of protein sumoylation
Homo sapiens, Harmonizome dataset GO Biological Process Annotations 2025

Any process that activates or increases the frequency, rate or extent of the addition of SUMO groups to a protein. (Gene Ontology, GO_0033235)

Link: http://amigo.geneontology.org/amigo/term/GO:0033235
Set type: biological process
Association: gene-biological process associations from curated gene annotations
Measurement: association by literature curation

Genes (11):
- CDKN2A (cyclin dependent kinase inhibitor 2A)
- GNL3 (G protein nucleolar 3)
- HDAC4 (histone deacetylase 4)
- MUL1 (mitochondrial E3 ubiquitin protein ligase 1)
- PIAS1 (protein inhibitor of activated STAT 1)
- PIAS3 (protein inhibitor of activated STAT 3)
- PIAS4 (protein inhibitor of activated STAT 4)
- RASD2 (RASD family member 2)
- RWDD3 (RWD domain containing 3)
- SAE1 (SUMO1 activating enzyme subunit 1)
- UBA2 (ubiquitin like modifier activating enzyme 2)
